Organism: Gallus gallus
Source: Gene Ontology annotations
Aspect: molecular function
Evidence codes: IBA biological aspect of ancestor; IDA direct assay; IEA electronic annotation

Genes annotated directly (6):
- ENSA (endosulfine alpha): enables, IEA
- NEDD4 (NEDD4 E3 ubiquitin protein ligase): enables, IEA
- SPINK5 (serine peptidase inhibitor, Kazal type 5): enables, IDA PMID:8973172
- WNK1 (WNK lysine deficient protein kinase 1): enables, IBA
- WNK2 (WNK lysine deficient protein kinase 2): enables, IBA
- WNK4 (WNK lysine deficient protein kinase 4): enables, IBA

Further genes annotated to more specific terms (1):
CAV1

GO term: potassium channel inhibitor activity
Binds to and stops, prevents, or reduces the activity of a potassium channel.
Identifier: GO:0019870
Parent terms: is a ion channel inhibitor activity; is a potassium channel regulator activity
Child terms with annotated genes: inward rectifier potassium channel inhibitor activity (1)
